Organism: Homo sapiens
Source: miEAA, GO Annotations indirect mature

microRNAs (23):
hsa-let-7b-5p, hsa-miR-1-3p, hsa-miR-149-5p, hsa-miR-155-5p, hsa-miR-16-5p, hsa-miR-193b-3p, hsa-miR-196a-5p, hsa-miR-200c-3p, hsa-miR-20a-5p, hsa-miR-218-5p, hsa-miR-221-3p, hsa-miR-222-3p, hsa-miR-23a-3p, hsa-miR-23b-3p, hsa-miR-31-5p, hsa-miR-324-5p, hsa-miR-331-3p, hsa-miR-378a-3p, hsa-miR-484, hsa-miR-615-3p, hsa-miR-7-5p, hsa-miR-92a-3p, hsa-miR-92b-3p

microRNA set: Fc-gamma receptor I complex binding (GO:0034988)
